GO term: salivary gland morphogenesis
Species: Mus musculus
Database: Gene Ontology annotations
Description: The process in which the anatomical structures of the salivary gland are generated and organized.
Identifier: GO:0007435
Parent terms: is a gland morphogenesis; part of salivary gland development
Child terms with annotated genes: branching involved in salivary gland morphogenesis (20); submandibular salivary gland formation (1); salivary gland cavitation (6); epithelial cell proliferation involved in salivary gland morphogenesis (7)
Aspect: biological process
Evidence codes: IEA electronic annotation; IMP mutant phenotype; ISS sequence or structural similarity

Genes annotated directly (11):
- Bmp7 (bone morphogenetic protein 7): acts upstream of or within, IMP PMID:11731698
- Ctnnd1 (catenin delta 1): acts upstream of or within, IMP PMID:16399075
- Egfr (epidermal growth factor receptor): acts upstream of or within, IMP PMID:10521784
- Fgf10 (fibroblast growth factor 10): acts upstream of or within, IMP PMID:15654336
- Fgfr1 (fibroblast growth factor receptor 1): acts upstream of or within, IMP PMID:12421715
- Pax6 (paired box 6): acts upstream of or within, IMP PMID:11731698
- Polb (polymerase (DNA directed), beta): acts upstream of or within, IMP PMID:24388753
- Tgfb1 (transforming growth factor, beta 1): involved in, ISS; IEA
- Tgfb2 (transforming growth factor, beta 2): involved in, ISS; IEA
- Tgfb3 (transforming growth factor, beta 3): involved in, ISS
- Twsg1 (twisted gastrulation BMP signaling modulator 1): acts upstream of or within, IMP PMID:16289463

Further genes annotated to more specific terms (23):
- Fgf8 (fibroblast growth factor 8)
- Sema3a (sema domain, immunoglobulin domain (Ig), short basic domain, secreted, (semaphorin) 3A)
- Esrp2 (epithelial splicing regulatory protein 2)
- Tnf (tumor necrosis factor)
- Esrp1 (epithelial splicing regulatory protein 1)
- Sema3c (sema domain, immunoglobulin domain (Ig), short basic domain, secreted, (semaphorin) 3C)
- Shh (sonic hedgehog signaling molecule)
- Lama1 (laminin, alpha 1)
- Dag1 (dystroglycan 1)
- Nrp1 (neuropilin 1)
- Nfib (nuclear factor I/B)
- Cdh1 (cadherin 1)
- Fgf7 (fibroblast growth factor 7)
- Edar (ectodysplasin-A receptor)
- Fgfr2 (fibroblast growth factor receptor 2)
- Eda (ectodysplasin-A)
- Il6 (interleukin 6)
- Plxnd1 (plexin D1)
- Lama5 (laminin, alpha 5)
- Tgm2 (transglutaminase 2, C polypeptide)
- Pdgfb (platelet derived growth factor subunit B)
- Nkx3-1 (NK3 homeobox 1)
- Plxna1 (plexin A1)
